Compound: Fenbuconazole
Species: Homo sapiens
Database: DSigDB
Evidence: PubChem bioassay activity

Targets (5):
- AR (androgen receptor): Potency 38.8952 uM; Potency 68.5896 uM
- CYP19A1 (cytochrome P450 family 19 subfamily A member 1): Potency 30.6379 uM
- ESR1 (estrogen receptor 1): ER Potency (uM) 56.6142 uM; Potency 61.1306 uM
- NFE2L2 (NFE2 like bZIP transcription factor 2): Potency 68.5896 uM
- NR3C1 (nuclear receptor subfamily 3 group C member 1): Potency 48.9662 uM
